TFIIF-class transcription factor complex binding
Gallus gallus, Gene Ontology annotations

Binding to a general RNA polymerase II transcription factor belonging to the TFIIF complex, one of the factors involved in formation of the preinitiation complex (PIC) by RNA polymerase II.

Identifier: GO:0001096
Synonyms: TFIIF-class transcription factor binding
Parent terms: is a RNA polymerase II general transcription initiation factor binding
Aspect: molecular function
Evidence codes: IEA electronic annotation

Genes annotated directly (1):
- CTDP1 (CTD phosphatase subunit 1): enables, IEA
